Organism: Homo sapiens
Source: miEAA, NPInter precursor

microRNAs (1):
- hsa-mir-101-1

microRNA set: EMP2
